Organism: Homo sapiens
Source: Enrichr library HuBMAP ASCTplusB augmented 2022
Set type: marker genes of a cell type
Resource: https://hubmapconsortium.github.io/ccf-asct-reporter/

Genes (101):
AOAH, BIN2, C1orf162, C1QA, C1QB, C1QC, C3AR1, CCL4, CCR1, CCR2, CCR5, CD2, CD244, CD300A, CD300LF, CD3D, CD3E, CD48, CD53, CD86, CD8B, CLEC10A, CST7, CTSW, CXCL9,
DOK2, DPEP2, FCER1A, FCER1G, FCGR2B, FCGR3A, FGR, FPR3, FYB1, GIMAP4, GIMAP5, GIMAP6, GIMAP7, GMFG, GNLY, GPR65, GZMA, GZMB, GZMH, GZMK, HCLS1, HCST, HLA-DRA, HLA-DRB3, IGKC,
IGLC2, IKZF1, IL10RA, IL16, IL2RG, IRAG2, ITGAL, ITGB7, JAML, LCP2, LILRB2, LY86, LYZ, MNDA, MPEG1, MS4A4A, MS4A6A, MS4A7, NCF4, NKG7, PARVG, PLEK, PRF1, PTPN7, PTPRC,
RGS18, RNASE6, RUNX3, SAMSN1, SASH3, SELP, SH2D1A, SIGLEC7, SIT1, SLA, SLAMF1, SLAMF6, TAGAP, THEMIS, TIPE2, TNFSF8, TRAC, TRAF3IP3, TRAT1, TRBC1, TRBC2, TRDC, TRGC1, TRGC2, TYROBP,
VSIG4

Gene set: Natural Killer cell - Kidney
